Set: ERK1 and ERK2 Cascade (GO:0070371)
Species: Homo sapiens
Database: Enrichr library GO Biological Process 2026
Set type: genes annotated to a Gene Ontology biological process
Resource: http://www.geneontology.org/

Genes (26):
- ITGAV (integrin subunit alpha V)
- DUSP7 (dual specificity phosphatase 7)
- MAPK3 (mitogen-activated protein kinase 3)
- IL13RA2 (interleukin 13 receptor subunit alpha 2)
- KARS1 (lysyl-tRNA synthetase 1)
- LGALS9 (galectin 9)
- DUSP6 (dual specificity phosphatase 6)
- MAP2K1 (mitogen-activated protein kinase kinase 1)
- HTR2B (5-hydroxytryptamine receptor 2B)
- MYC (MYC proto-oncogene, bHLH transcription factor)
- EGF (epidermal growth factor)
- MAP2K2 (mitogen-activated protein kinase kinase 2)
- SOX9 (SRY-box transcription factor 9)
- MAPK1 (mitogen-activated protein kinase 1)
- CHI3L1 (chitinase 3 like 1)
- ZFP36L1 (ZFP36 like 1 zinc finger CCCH-type)
- CDK1 (cyclin dependent kinase 1)
- PTGER4 (prostaglandin E receptor 4)
- APOA1 (apolipoprotein A1)
- DUSP5 (dual specificity phosphatase 5)
- DUSP9 (dual specificity phosphatase 9)
- FGF10 (fibroblast growth factor 10)
- ZFP36L2 (ZFP36 like 2 zinc finger CCCH-type)
- TMEM219 (transmembrane protein 219)
- IL13 (interleukin 13)
- CTSH (cathepsin H)
